Voltage-gated calcium channel alpha Cav1.4 (CACNA1F)
Therapeutic Target Database, literature-reported target

Gene: CACNA1F
Synonyms: Voltage-gated calcium channel subunit alpha Cav1.4; Voltage-dependent L-type calcium channel subunit alpha-1F; CACNAF1
Class: Voltage-gated ion channel
Function: Isoform 1: Voltage-sensitive calcium channels (VSCC) mediate the entry of calcium ions into excitable cells and are also involved in a variety of calcium-dependent processes, including muscle contraction, hormone or neurotransmitter release, gene expression, cell motility, cell division and cell death. The isoform alpha-1F gives rise to L-type calcium currents. Long-lasting (L-type) calcium channels belong to the 'high-voltage activated' (HVA) group. They are blocked by dihydropyridines (DHP), phenylalkylamines, and by benzothiazepines. Activates at more negative voltages and does not undergo calcium-dependent inactivation (CDI), due to incoming calcium ions, during depolarization.

Drugs by highest clinical status
Investigative: (-)-(S)-BayK8644 (activator); L-(cis)-diltiazem (inhibitor (gating inhibitor))
